# Cytosolic protein folding 1

Organism: Homo sapiens
Source: Harmonizome dataset CM4AI U2OS Cell Map Protein Localization Assemblies
Set type: biological term
Association: protein-biological term associations from integrated AP-MS interactions and IF imaging
Measurement: association by data aggregation

Genes (25):
- MIOS (meiosis regulator for oocyte development)
- NLRP2 (NLR family pyrin domain containing 2)
- TUBG2 (tubulin gamma 2)
- CCT7 (chaperonin containing TCP1 subunit 7)
- PDCD5 (programmed cell death 5)
- KLHDC8B (kelch domain containing 8B)
- TXNDC9 (thioredoxin domain containing 9)
- CCT6B (chaperonin containing TCP1 subunit 6B)
- SOWAHC (sosondowah ankyrin repeat domain family member C)
- PFDN5 (prefoldin subunit 5)
- CCT4 (chaperonin containing TCP1 subunit 4)
- WDR83 (WD repeat domain 83)
- CCT8 (chaperonin containing TCP1 subunit 8)
- CHORDC1 (cysteine and histidine rich domain containing 1)
- WDTC1 (WD and tetratricopeptide repeats 1)
- FBXW9 (F-box and WD repeat domain containing 9)
- DIAPH1 (diaphanous related formin 1)
- PFDN1 (prefoldin subunit 1)
- VBP1 (VHL binding protein 1)
- SHB (SH2 domain containing adaptor protein B)
- PDCL (phosducin like)
- RC3H2 (ring finger and CCCH-type domains 2)
- CCT3 (chaperonin containing TCP1 subunit 3)
- PDCL3 (phosducin like 3)
- CCT2 (chaperonin containing TCP1 subunit 2)
